VSTM2B (Homo sapiens): relations recorded in curated interaction databases

VSTM2B interacts with TCOF1 (IntAct/BioGRID) [PMID 30021884].